Gene set: DHX57
Species: Homo sapiens
Database: Enrichr library Enrichr Submissions TF-Gene Coocurrence
Set type: genes that most often occur with a transcription factor in gene lists submitted by users
Resource: http://amp.pharm.mssm.edu/Enrichr

Genes (299):
DHX8, FNDC3B, MAP4K3, HNRNPC, PRRC2A, MATR3, ACTN1, MRPS12, TNRC6B, AKAP12, ZFHX3, BHLHE40, CEP170, SRSF7, HSP90AA1, TNIK, SYNCRIP, PARP1, CALD1, TOP1, TFRC, DOCK7, CPNE1, POPDC1, ATF7IP,
LPP, NUCLEOLIN, ATRX, CELSR1, PHIP, FYN, NAV1, ATXN2, ACLY, IQGAP2, MYO5A, MKI67, EIF4G1, MTUS1, LARP4, IRS2, SRSF1, ATP2A2, AGO2, TRIO, LRBA, ANK3, CHD1, PRKDC, MARCKSL1,
DST, HOOK3, SORBS2, MSI2, PCDHB16, PIK3R1, PLEC, DDX5, ABLIM1, PRRC2C, POLR2D, SPTBN1, CEBPZ, TSLIG3A, CENPF, ADGRL2, ZFP36L1, AKAP13, HNRNPA2B1, MAP1B, MOV10, HNRNPDL, KIF1B, AHNAK, LRIG1,
SVIL, XPO1, UBR5, BRWD1, NFAT5, SMC4, POLR1G, PKN1, NUP98, POLR1B, CLASP2, GLUL, LARP1, ILF3, MYH10, LAMC1, OSBPL3, GTPBP4, CARMIL1, YLPM1, ITPR1, HSPA8, PDPK1, DUSP1, DPYSL2,
NFIA, CAD, DNM1L, REV3L, THRAP3, HOOK2, TRIP12, SYNE1, NCOA1, MYEF2, BCLAF1, BPTF, ITM2C, KDM5B, DICER1, KDM1A, HELZ, CHD9, THOC2, MSH6, CKAP5, ADD3, SYNE2, SMARCAD1, PRKCSH,
ATXN1, PGAP1, CHD6, EGR1, ARID1A, EIF3A, FOXP1, RANBP2, AKAP8, SMIM29, R3HDM1, PUM2, ITGA6, GOLGA4, IGF2BP3, LMNB1, OGT, SOAT2, TOP2A, EIF4G3, COLEC11, MCM7, BIRC6, EP300, RBM6,
KTN1, SRCAP, HHAT, NEDD4L, STRBP, TUBB, IGF2BP2, TNRC6A, SRSF2, MSH2, MEF2C, ZFR, PTBP2, CHD4, PRNP, ENAH, HSPH1, KMT2C, SIN3A, NUFIP2, THADA, OSBPL8, GPI, MRTFA, ACACA,
POGZ, GIGYF2, DIDO1, DHX15, NOTCH2, MACF1, SRRM2, TNS3, RDX, HOOK1, ZMYND8, DLC1, AFF4, ATXN2L, SMARCA2, RO60, HERC1, MLF2, TRRAP, KIF3A, SF3B1, CHD3, QSER1, UTP20, TOP2B,
PBX1, UTRN, PRPF40A, THBS1, DYNC1H1, TCF4, AGL, WNK1, STAU2, MYCBP2, AURKB, FLNB, DDR2, SPAG9, DHX9, PCM1, NOL6, GTF2I, DDX17, JUN, PUM1, MCM2, NOP58, ROCK2, HNRNPD,
ZMYM2, SRPK2, PIGU, LRPPRC, MYO1B, STMN1, CAPRIN1, BAZ1B, TMPO, TES, KPNA2, PDCD4, CSDE1, PRRC2B, CUL1, FUBP1, BAZ2B, HNRNPH1, AKAP9, SFPQ, NFIB, MCM4, ITPR2, ADNP, UBR3,
FEM1C, MYH9, HNRNPU, PBRM1, DOCK9, MYO9B, MRPS7, LIMA1, LBR, EPRS1, CLTC, NF1, FANCA, PITRM1, ATP1B1, DUSP6, SERPINB8, PDLIM5, KHSRP, CUX1, JUP, TIA1, CTDSP2, CUL3, DDX3X,
FXR1, DNPEP, TRAF3, KIDINS220, G3BP2, TXNIP, HNRNPM, RHOB, ZNF638, XRN1, CELF2, NAP1L1, UBAP2L, EML4, UBAP2, PXDN, DDX6, SPTAN1, AHCTF1, MBNL1, MARCKS, DHX36, MCM6, NCOA3
